Organism: Rattus norvegicus
Source: Rat Genome Database disease ontology annotations
Evidence codes: ISO sequence orthology

Genes annotated directly (2):
- Vsx1 (visual system homeobox 1): ISO from ClinVar PMID:11978762
- Zeb1 (zinc finger E-box binding homeobox 1): ISO from ClinVar PMID:16252232

Further genes annotated to more specific terms (4):
- Col8a2 (collagen type VIII alpha 2 chain)
- Grhl2 (grainyhead-like transcription factor 2)
- Ovol2 (ovo-like zinc finger 2)
- Slc4a11 (solute carrier family 4 member 11)

Disease: posterior polymorphous corneal dystrophy
A corneal dystrophy that is characterized by changes in Descemet's membrane and endothelial layer.
Identifier: DOID:0060457
Synonyms: hereditary polymorphus posterior corneal dystrophy; PPCD; Schlichting dystrophy
Parent terms: is a corneal dystrophy
Child terms with annotated genes: posterior polymorphous corneal dystrophy 4 (1); posterior polymorphous corneal dystrophy 1 (4); posterior polymorphous corneal dystrophy 2 (1); posterior polymorphous corneal dystrophy 3 (1)
